# GOCC_TERMINAL_CISTERNA

Organism: Homo sapiens
Source: MSigDB 2026.2.Hs, GO cellular component

terminal cisterna

Members (5):
CASQ1, CASQ2, FKBP1A, RTN2, RYR1

Exact source: GO:0014802
